Ganglioside GA2 (d18:1/24:0)
Homo sapiens, Harmonizome dataset HMDB Metabolites of Enzymes

Link: http://www.hmdb.ca/metabolites/HMDB04897
Set type: metabolite
Association: protein-metabolite associations by manual literature curation
Measurement: association by literature curation

Genes (10):
- B4GALNT1 (beta-1,4-N-acetyl-galactosaminyltransferase 1)
- GLB1 (galactosidase beta 1)
- GM2A (ganglioside GM2 activator)
- HEXA (hexosaminidase subunit alpha)
- HEXB (hexosaminidase subunit beta)
- LCT (lactase)
- NEU1 (neuraminidase 1)
- NEU2 (neuraminidase 2)
- NEU4 (neuraminidase 4)
- ST3GAL5 (ST3 beta-galactoside alpha-2,3-sialyltransferase 5)
